Organism: Gallus gallus
Source: Gene Ontology annotations
Aspect: molecular function
Evidence codes: IEA electronic annotation

Genes annotated directly (2):
- FLAD1 (flavin adenine dinucleotide synthetase 1): enables, IEA
- A0A8V0XG24: enables, IEA

GO term: FAD diphosphatase activity
Catalysis of the reaction: FAD + H2O = AMP + FMN.
Identifier: GO:0047884
Synonyms: FAD pyrophosphatase activity; FAD pyrophosphohydrolase activity
Parent terms: is a dinucleotide phosphatase activity
